# ZNF417

Organism: Homo sapiens
Source: miEAA, miRTarBase mature

microRNAs (156):
hsa-let-7a-5p hsa-let-7b-5p hsa-let-7c-5p hsa-let-7d-5p hsa-let-7e-5p hsa-let-7f-5p hsa-let-7g-5p hsa-let-7i-5p hsa-miR-106a-3p hsa-miR-106a-5p hsa-miR-106b-5p hsa-miR-1226-3p hsa-miR-1262 hsa-miR-1273h-5p hsa-miR-1279 hsa-miR-1285-3p hsa-miR-1304-3p hsa-miR-1307-3p hsa-miR-130a-3p hsa-miR-130b-3p hsa-miR-149-3p hsa-miR-17-5p hsa-miR-1911-3p hsa-miR-197-3p hsa-miR-198
hsa-miR-19b-3p hsa-miR-202-3p hsa-miR-20a-5p hsa-miR-20b-5p hsa-miR-212-5p hsa-miR-214-3p hsa-miR-215-3p hsa-miR-25-3p hsa-miR-301a-3p hsa-miR-301b-3p hsa-miR-30b-3p hsa-miR-30c-1-3p hsa-miR-30c-2-3p hsa-miR-3115 hsa-miR-3130-3p hsa-miR-3135b hsa-miR-3187-5p hsa-miR-3189-3p hsa-miR-3192-5p hsa-miR-3199 hsa-miR-32-5p hsa-miR-346 hsa-miR-34b-3p hsa-miR-3619-5p hsa-miR-363-3p
hsa-miR-3652 hsa-miR-365a-5p hsa-miR-365b-5p hsa-miR-3666 hsa-miR-367-3p hsa-miR-3672 hsa-miR-3689a-3p hsa-miR-3689b-3p hsa-miR-3689c hsa-miR-3912-5p hsa-miR-3929 hsa-miR-425-5p hsa-miR-4284 hsa-miR-4288 hsa-miR-4291 hsa-miR-4294 hsa-miR-4295 hsa-miR-4325 hsa-miR-4430 hsa-miR-4438 hsa-miR-4448 hsa-miR-4458 hsa-miR-4478 hsa-miR-4500 hsa-miR-4524a-3p
hsa-miR-4524b-3p hsa-miR-454-3p hsa-miR-455-3p hsa-miR-4633-5p hsa-miR-4638-5p hsa-miR-4645-3p hsa-miR-4685-5p hsa-miR-4701-3p hsa-miR-4714-3p hsa-miR-4728-5p hsa-miR-4733-3p hsa-miR-4793-3p hsa-miR-490-3p hsa-miR-500a-3p hsa-miR-508-5p hsa-miR-5189-5p hsa-miR-519a-3p hsa-miR-519b-3p hsa-miR-519c-3p hsa-miR-519d-3p hsa-miR-526b-3p hsa-miR-532-5p hsa-miR-542-3p hsa-miR-5701 hsa-miR-612
hsa-miR-632 hsa-miR-6512-3p hsa-miR-6516-5p hsa-miR-661 hsa-miR-6716-5p hsa-miR-6720-5p hsa-miR-6721-5p hsa-miR-6733-3p hsa-miR-6736-3p hsa-miR-6736-5p hsa-miR-6741-3p hsa-miR-6742-3p hsa-miR-6773-3p hsa-miR-6776-5p hsa-miR-6778-3p hsa-miR-6779-5p hsa-miR-6780a-5p hsa-miR-6785-5p hsa-miR-6787-3p hsa-miR-6788-5p hsa-miR-6789-3p hsa-miR-6791-3p hsa-miR-6812-3p hsa-miR-6823-5p hsa-miR-6829-3p
hsa-miR-6836-3p hsa-miR-6837-5p hsa-miR-6849-3p hsa-miR-6860 hsa-miR-6864-3p hsa-miR-6871-5p hsa-miR-6872-3p hsa-miR-6879-3p hsa-miR-6883-5p hsa-miR-6888-5p hsa-miR-6890-3p hsa-miR-7106-5p hsa-miR-7113-5p hsa-miR-7151-3p hsa-miR-7160-5p hsa-miR-7162-3p hsa-miR-761 hsa-miR-766-3p hsa-miR-767-5p hsa-miR-7703 hsa-miR-7851-3p hsa-miR-8052 hsa-miR-8055 hsa-miR-873-3p hsa-miR-887-5p
hsa-miR-922 hsa-miR-92a-3p hsa-miR-92b-3p hsa-miR-93-5p hsa-miR-939-3p hsa-miR-98-5p
